Gene list: Esophagus - Muscularis Female 60-69
Species: Homo sapiens
Database: Enrichr library GTEx Tissues V8 2023
Set type: genes expressed above or below average in a tissue or tissue sample
Resource: https://gtexportal.org/home/

Up-regulated or higher (65):
CACNA1H, SEMA3A, HLF, RGMB, TRPC6, PLEKHO1, RGS2, RGMA, FNBP1, SYNM, KIAA0753, SMTN, CNTNAP3, FOXF2, RBPMS, FOXP1, JPH2, DPYSL3, DHX35, MYLK, PALLD, KCNMB1, ANKS1A, COL4A6, SYDE2,
ARMC9, ANTXR2, GPC4, SGMS2, CNTNAP3B, ACTG2, DGKG, S1PR3, NKX6-1, HOXA4, PRUNE2, DAAM2, LSM11, HPSE2, ZNF503, CACNB2, FBXO30, TTC23, COL4A5, WLS, DENND2A, PYGB, SLITRK3, LHCGR, MYH11,
CYSLTR1, ARSB, PGM5, SEMA3E, SYNPO2, NTN1, ADRB3, CHRM3, MYL9, NRP2, AARD, EPHA7, CALD1, TPBG, PPP1R12A
